Organism: Homo sapiens
Source: ChEA3 tissue library, endocrine glands
Content: genes co-expressed with the factor in samples of this tissue

Co-expressed genes (300):
CCNL2, AHSA2P, LUC7L, AMY2B, NPIPB5, CHKA, NPIPB3, RP11-231C14.4, LCAT, PILRB, MATCAP1, GOLGA6L9, MAPK8IP3, NPIPA1, STX16, FNBP4, TTLL3, MUC6, KAT2A, LUC7L3, PNISR, EME2, MAN2C1, RBM6, FAM193B,
TNRC6A, ATG16L2, TIA1, ARGLU1, SLC25A27, RP13-104F24.3, ME3, ZNF276, PLA2G6, RP11-206L10.2, WSB1, PLCH2, PLCB2, TNFRSF25, RBM39, FAM156B, DNAH1, CHKB, MST1, ZNF783, ZNF117, PABPC1L, TSPYL2, TAF1C, HSF4,
RP4-800G7.2, NEIL1, MICALL2, LILRB2, HK3, MYO15B, DUSP1, ALG13, ASIC4, MLXIPL, REG1A, ADAMTS10, NKTR, GPR17, ACAP3, FANCL, RTEL1-TNFRSF6B, RP5-966M1.6, MTMR9LP, TMEM198B, PNPLA7, NADSYN1, COL27A1, TCIRG1, MIB2,
ACCS, RSRP1, LENG8, INTS6L, HERC2P2, DDX5, CCDC57, XAF1, STAG3, TUBGCP6, APBB3, GSTM2, PAN2, TNFRSF14, HDAC6, ORMDL1, CASP1, INS, REG1B, CLK1, CYP2A6, PHYKPL, ALLC, TARBP1, TMEM41B,
ZMAT1, RP11-467H10.1, SNRNP70, CRNN, ULK3, PARP6, ERCC5, LDB2, SRSF10, SF3B1, FGF17, ZNF75D, OR6C72P, TBC1D3G, CHD5, ZCCHC8, ZNF248, PCGF3, ZNF334, ENGASE, RP11-144O23.22, ADGRE4P, VWA5B2, KLK3, ZFC3H1,
WHRN, ZNF76, NCKAP5L, SRRM4, SLC17A9, GOLGA6L4, AKAP8L, ODF2L, DAB2, SRSF11, MYL7, STX7, SUGP2, NLRP1, CROCC, ANAPC4, NISCH, CREBZF, RIMKLB, ZNF10, NIPSNAP3B, ATXN7L2, CELF3, POGZ, TTC14,
SH2B1, UVSSA, CYP4F12, DMTF1, GML, PHB1P19, NSUN5P1, ZBTB48, FES, TTC21A, TEX13B, ABCD4, RP11-665C14.1, WDR90, APOBR, IDUA, NPHP3, KANSL3, PLXNA3, DMPK, NOXA1, TSPOAP1, AC005336.5, SRRM2, AP1G2,
ZKSCAN7P1, PRSS46P, SNHG28, DCLRE1CP1, ARHGEF7, RP11-139K1.2, ALS2CL, ARFGAP1, FEV, NAALAD2, GTF2IRD1P1, RCOR3, KCNQ2, ZNF280D, NPIPA7, FCGR1CP, ZNF404, EP400P1, PIDD1, TMIGD3, SETD5, NDUFAF7, PSG11, HEXD, DEFA5,
CTA-246H3.11, TBC1D3L, KRT72, ANKRD10, KDM5D, ZNF182, GTF2IP20, AVIL, ZNF655, TAFAZZIN, RHOXF1, UBA7, TEKT4P2, ZDHHC17, AC093838.4, HMGN3, LRRC37A2, PTCD3, CARD17P, CENATAC, SPSB3, RP5-1009N12.1, DYNAP, WHAMMP2, SFSWAP,
GABRA6, PABPN1, TNS2, ANKRD24, SH3GL1P3, RENBP, FAM156A, AC005017.2, MLLT10, FGL1, RPL31P12, RP11-82O19.2, STK36, CD300A, ADAT2, FAM157A, RP11-545M17.3, AC069154.4, RP11-439E19.6, RP11-989E6.11, ATXN7, TAS2R31, GIGYF1, N4BP2L2, ERMARD,
LGALS9B, RPL7L1P9, ENOSF1, INSRR, IFNW1, PRDM9, PTH2R, RP11-501C14.7, RP11-157J24.1, ATXN3, CASP4, HNRNPH1, FCGR3A, FEZ1, CALML4, GABBR1, MTND6P7, MTHFR, RBMXL2, SYF2P2, RP11-466C23.5, HSPE1P27, MBD6, MTERF2, GIMAP1,
KRT20, RP11-814E24.3, RP13-104F24.1, CDK5RAP3, FCGR3B, LRCH2, WDR45BP1, CH17-13I23.1, MIA-RAB4B, D2HGDH, TRIM66, SRSF6, TASL, RP11-49C9.2, ZBED5, GLULP3, RIC3, ZDHHC11, REV1, SGSM2, NUDT16L2P, HNRNPA1P31, PHC1, MS4A6E, AC074141.1

Transcription factor: ZNF83 (zinc finger protein 83)
